# Aldehyde dehydrogenase domain

Organism: Homo sapiens
Source: Harmonizome dataset InterPro Predicted Protein Domain Annotations
Set type: protein domain
Association: protein-protein domain associations by sequence similarity to domain signatures
Measurement: association by computational motif search

Genes (19):
ALDH6A1, ALDH16A1, ALDH3B2, ALDH3B1, ALDH5A1, ALDH2, ALDH7A1, ALDH4A1, ALDH3A1, ALDH1A2, ALDH1B1, ALDH18A1, ALDH1A3, ALDH1L2, ALDH1L1, ALDH3A2, ALDH8A1, ALDH9A1, ALDH1A1

Link: https://www.ebi.ac.uk/interpro/entry/IPR015590
